Leukocyte-associated Ig-like receptor 1 (LAIR1)
Therapeutic Target Database, clinical trial target

Gene: LAIR1
Synonyms: LAIR-1; hLAIR1; DE   AltName: CD_antigen=CD305
Function: Functions as an inhibitory receptor that plays a constitutive negative regulatory role on cytolytic function of natural killer (NK) cells, B-cells and T-cells. Activation by Tyr phosphorylation results in recruitment and activation of the phosphatases PTPN6 and PTPN11. It also reduces the increase of intracellular calcium evoked by B-cell receptor ligation. May also play its inhibitory role independently of SH2-containing phosphatases. Modulates cytokine production in CD4+ T-cells, down-regulating IL2 and IFNG production while inducing secretion of transforming growth factor beta. Down-regulates also IgG and IgE production in B-cells as well as IL8, IL10 and TNF secretion. Inhibits proliferation and induces apoptosis in myeloid leukemia cell lines as well as prevents nuclear translocation of NF-kappa-B p65 subunit/RELA and phosphorylation of I-kappa-B alpha/CHUK in these cells. Inhibits the differentiation of peripheral blood precursors towards dendritic cells.

Drugs by highest clinical status
Phase 1/2: NC410
Phase 1: NGM438
